pinna cartilage condensation
Mus musculus, Alliance of Genome Resources curated wild-type expression

Identifier: EMAPA:25353
Parent terms: is a cartilage condensation; part of pinna mesenchyme
Aspect: anatomical structure

Genes expressed here (2):
- Tnfrsf19 (tumor necrosis factor receptor superfamily, member 19): (TS23, RNA in situ) PMID:21267068
- Crim1 (cysteine rich transmembrane BMP regulator 1): (TS23, knock-in reporter) PMID:17106887
